endoplasmic reticulum-endosome tether activity
Gallus gallus, Gene Ontology annotations

The binding activity of a molecule that brings together an endosome membrane and an ER membrane either via membrane lipid binding or by interacting with an endosome protein, to establish and facilitate organelle exchange.

Identifier: GO:0170016
Parent terms: is a endoplasmic reticulum-organelle membrane tether activity
Aspect: molecular function
Evidence codes: IEA electronic annotation

Genes annotated directly (2):
- ZFYVE27 (zinc finger FYVE-type containing 27): enables, IEA
- PDZD8 (PDZ domain containing 8): enables, IEA
